Gene list: PMC3443446-1471-2164-13-190-S8.xls-105 genes-CREB3L2 CREB3L2
Species: Homo sapiens
Database: Enrichr library Rummagene transcription factors
Study: PMC3443446
Set type: gene sets mined from supplementary tables of open-access papers
Resource: https://rummagene.com/

Genes (101):
- CCNG2 (cyclin G2)
- HOXA10 (homeobox A10)
- BCAT2 (branched chain amino acid transaminase 2)
- IFNAR1 (interferon alpha and beta receptor subunit 1)
- GON4L (gon-4 like)
- UBL7 (ubiquitin like 7)
- PGM1 (phosphoglucomutase 1)
- AKAP13 (A-kinase anchoring protein 13)
- COMMD4 (COMM domain containing 4)
- AP2S1 (adaptor related protein complex 2 subunit sigma 1)
- RTCB (RNA 2',3'-cyclic phosphate and 5'-OH ligase)
- MRPL24 (mitochondrial ribosomal protein L24)
- MME (membrane metalloendopeptidase)
- ZFYVE9 (zinc finger FYVE-type containing 9)
- TNPO1 (transportin 1)
- CDKN1A (cyclin dependent kinase inhibitor 1A)
- PAFAH1B3 (platelet activating factor acetylhydrolase 1b catalytic subunit 3)
- G6PC3 (glucose-6-phosphatase catalytic subunit 3)
- DNAJC19 (DnaJ heat shock protein family (Hsp40) member C19)
- EIF3D (eukaryotic translation initiation factor 3 subunit D)
- VHL (von Hippel-Lindau tumor suppressor)
- LLPH (LLP homolog, long-term synaptic facilitation factor)
- GPRC5A (G protein-coupled receptor class C group 5 member A)
- MAML1 (mastermind like transcriptional coactivator 1)
- RFNG (RFNG O-fucosylpeptide 3-beta-N-acetylglucosaminyltransferase)
- FAM219A (family with sequence similarity 219 member A)
- MTCP1 (mature T cell proliferation 1)
- GGCX (gamma-glutamyl carboxylase)
- ATG10 (autophagy related 10)
- PPP2R2C (protein phosphatase 2 regulatory subunit Bgamma)
- PCLAF (PCNA clamp associated factor)
- OAF (out at first homolog)
- CEP19 (centrosomal protein 19)
- PSMG1 (proteasome assembly chaperone 1)
- FOXO1 (forkhead box O1)
- UQCR10 (ubiquinol-cytochrome c reductase, complex III subunit X)
- FNTA (farnesyltransferase, CAAX box, subunit alpha)
- PITX1 (paired like homeodomain 1)
- TENT5A (terminal nucleotidyltransferase 5A)
- URM1 (ubiquitin related modifier 1)
- TMEM177 (transmembrane protein 177)
- EIF1AX (eukaryotic translation initiation factor 1A X-linked)
- RNLS (renalase, FAD dependent amine oxidase)
- KDELR2 (KDEL endoplasmic reticulum protein retention receptor 2)
- RAB25 (RAB25, member RAS oncogene family)
- MUC1 (mucin 1, cell surface associated)
- TTLL1 (TTL family tubulin polyglutamylase complex subunit L1)
- PTS (6-pyruvoyltetrahydropterin synthase)
- JARID2 (jumonji and AT-rich interaction domain containing 2)
- OIP5 (Opa interacting protein 5)
- ACTRT1 (actin related protein T1)
- ATP2C2 (ATPase secretory pathway Ca2+ transporting 2)
- VDAC1 (voltage dependent anion channel 1)
- UBC (ubiquitin C)
- VGLL3 (vestigial like family member 3)
- NUDCD2 (NudC domain containing 2)
- ALG5 (ALG5 dolichyl-phosphate beta-glucosyltransferase)
- COL17A1 (collagen type XVII alpha 1 chain)
- ACADVL (acyl-CoA dehydrogenase very long chain)
- CD151 (CD151 molecule (Raph blood group))
- FAM110B (family with sequence similarity 110 member B)
- ZNF18 (zinc finger protein 18)
- GTPBP8 (GTP binding protein 8)
- PSRC1 (proline and serine rich coiled-coil 1)
- HACD1 (3-hydroxyacyl-CoA dehydratase 1)
- SPRY2 (sprouty RTK signaling antagonist 2)
- RPP40 (ribonuclease P/MRP subunit p40)
- NINJ1 (ninjurin 1)
- STAT3 (signal transducer and activator of transcription 3)
- PPFIBP2 (PPFIB scaffold protein 2)
- RIPOR1 (RHO family interacting cell polarization regulator 1)
- FYN (FYN proto-oncogene, Src family tyrosine kinase)
- EIF1AY (eukaryotic translation initiation factor 1A Y-linked)
- SLC2A5 (solute carrier family 2 member 5)
- STING1 (stimulator of interferon response cGAMP interactor 1)
- DPAGT1 (dolichyl-phosphate N-acetylglucosaminephosphotransferase 1)
- EIF3F (eukaryotic translation initiation factor 3 subunit F)
- ZFP36 (ZFP36 zinc finger CCCH-type)
- TP53INP1 (tumor protein p53 inducible nuclear protein 1)
- RB1 (RB transcriptional corepressor 1)
- NPLOC4 (NPL4 homolog, ubiquitin recognition factor)
- CEBPG (CCAAT enhancer binding protein gamma)
- FRMD4A (FERM domain containing 4A)
- POMGNT2 (protein O-linked mannose N-acetylglucosaminyltransferase 2 (beta 1,4-))
- WDFY1 (WD repeat and FYVE domain containing 1)
- CDIN1 (CDAN1 interacting nuclease 1)
- BDKRB2 (bradykinin receptor B2)
- SIN3A (SIN3 transcription regulator family member A)
- HSD17B1 (hydroxysteroid 17-beta dehydrogenase 1)
- MRPS18B (mitochondrial ribosomal protein S18B)
- DNAH6 (dynein axonemal heavy chain 6)
- PRORP (protein only RNase P catalytic subunit)
- YY1AP1 (YY1 associated protein 1)
- RND3 (Rho family GTPase 3)
- TNFAIP8 (TNF alpha induced protein 8)
- EIF5 (eukaryotic translation initiation factor 5)
- CFAP44 (cilia and flagella associated protein 44)
- MLLT11 (MLLT11 transcription factor 7 cofactor)
- ABCA1 (ATP binding cassette subfamily A member 1)
- SKP2 (S-phase kinase associated protein 2)
- MXD1 (MAX dimerization protein 1)
